translation reinitiation
Saccharomyces cerevisiae S288C, Gene Ontology annotations

A gene-specific translational control mechanism where the small ribosomal subunit remains attached to the mRNA following termination of translation, then resumes scanning on the same mRNA molecule and initiates again at a downstream start site. Reinitiation depends on de novo recruitment of the ternary complex that is required to recognize the next AUG codon.

Identifier: GO:0002188
Parent terms: is a cytoplasmic translational initiation
Aspect: biological process
Evidence codes: IBA biological aspect of ancestor; IMP mutant phenotype

Genes annotated directly (8):
- TIF34 (translation initiation factor eIF3 subunit i): involved in, IMP PMID:20679478
- RPG1 (translation initiation factor eIF3 core subunit a): involved in, IMP PMID:20679478; IBA
- TMA20 (translation machinery-associated protein 20): involved in, IBA
- RDN18-1 (18S ribosomal RNA): involved in, IMP PMID:18708582
- TMA22 (Tma22p): involved in, IBA
- RDN18-2 (18S ribosomal RNA): involved in, IMP PMID:18708582
- TIF11 (translation initiation complex factor eIF1A): involved in, IMP PMID:16193068; IMP PMID:20048003
- TIF35 (translation initiation factor eIF3 core subunit g): involved in, IMP PMID:20679478
